Organism: Rattus norvegicus
Source: miEAA, miRBase Seed family mature

microRNAs (1):
- rno-miR-338-3p

microRNA set: CCAGCAU
